Gene list: MP_ABNORMAL_VISION
Species: Mus musculus
Database: MSigDB 2026.2.Mm, Mammalian Phenotype Ontology
Description: any anomaly in the ability to see
Exact source: MP:0002090

Members (88):
- Abhd11 (abhydrolase domain containing 11)
- Adgrv1 (adhesion G protein-coupled receptor V1)
- Adora2a (adenosine A2a receptor)
- Agpat3 (1-acylglycerol-3-phosphate O-acyltransferase 3)
- Ap3b1 (adaptor-related protein complex 3, beta 1 subunit)
- Bfsp2 (beaded filament structural protein 2, phakinin)
- Cacna1f (calcium channel, voltage-dependent, alpha 1F subunit)
- Cdkn2a (cyclin dependent kinase inhibitor 2A)
- Cerkl (ceramide kinase-like)
- Cfh (complement component factor h)
- Chrnb2 (cholinergic receptor nicotinic beta 2 subunit)
- Cisd2 (CDGSH iron sulfur domain 2)
- Clcn3 (chloride channel, voltage-sensitive 3)
- Cln5 (ceroid-lipofuscinosis, neuronal 5)
- Cln8 (CLN8 transmembrane ER and ERGIC protein)
- Cnga1 (cyclic nucleotide gated channel alpha 1)
- Cnga3 (cyclic nucleotide gated channel alpha 3)
- Crhr1 (corticotropin releasing hormone receptor 1)
- Crx (cone-rod homeobox)
- Ctnnb1 (catenin beta 1)
- Ctsd (cathepsin D)
- Cyp7a1 (cytochrome P450, family 7, subfamily a, polypeptide 1)
- Dnajc5 (DnaJ heat shock protein family (Hsp40) member C5)
- Dnase2b (deoxyribonuclease II beta)
- Drd1 (dopamine receptor D1)
- Drd4 (dopamine receptor D4)
- Eda (ectodysplasin-A)
- Egr1 (early growth response 1)
- Elovl2 (ELOVL fatty acid elongase 2)
- Elovl4 (ELOVL fatty acid elongase 4)
- Enkd1 (enkurin domain containing 1)
- Erc2 (ELKS/RAB6-interacting/CAST family member 2)
- F3 (coagulation factor III, tissue factor)
- Fam161a (family with sequence similarity 161, member A)
- Fgf9 (fibroblast growth factor 9)
- Foxg1 (forkhead box G1)
- Fscn2 (fascin actin-bundling protein 2)
- Gja10 (gap junction protein, alpha 10)
- Grm6 (glutamate receptor, metabotropic 6)
- Hadha (hydroxyacyl-CoA dehydrogenase trifunctional multienzyme complex subunit alpha)
- Hexa (hexosaminidase A)
- Hsp90aa1 (heat shock protein 90, alpha (cytosolic), class A member 1)
- Idh3a (isocitrate dehydrogenase 3 (NAD+) alpha)
- Iqcb1 (IQ calmodulin-binding motif containing 1)
- Lpcat1 (lysophosphatidylcholine acyltransferase 1)
- Lrit3 (leucine-rich repeat, immunoglobulin-like and transmembrane domains 3)
- Lrp5 (low density lipoprotein receptor-related protein 5)
- Map1b (microtubule-associated protein 1B)
- Mertk (MER proto-oncogene tyrosine kinase)
- Ncam1 (neural cell adhesion molecule 1)
- Ndufs4 (NADH:ubiquinone oxidoreductase core subunit S4)
- Nr2e1 (nuclear receptor subfamily 2, group E, member 1)
- Ntrk2 (neurotrophic tyrosine kinase, receptor, type 2)
- Nxnl1 (nucleoredoxin-like 1)
- Nyx (nyctalopin)
- Opa1 (OPA1, mitochondrial dynamin like GTPase)
- Opa3 (optic atrophy 3)
- Opn1mw (opsin 1 (cone pigments), medium-wave-sensitive (color blindness, deutan))
- Optn (optineurin)
- Otx2 (orthodenticle homeobox 2)
- Pax6 (paired box 6)
- Pde6b (phosphodiesterase 6B, cGMP, rod receptor, beta polypeptide)
- Pla2g6 (phospholipase A2, group VI)
- Plcb4 (phospholipase C, beta 4)
- Ppp1r13l (protein phosphatase 1, regulatory subunit 13 like)
- Ppt1 (palmitoyl-protein thioesterase 1)
- Prdm13 (PR domain containing 13)
- Prph2 (peripherin 2)
- Prss56 (serine protease 56)
- Rbp4 (retinol binding protein 4, plasma)
- Rho (rhodopsin)
- Rp2 (retinitis pigmentosa 2 homolog)
- Scd1 (stearoyl-Coenzyme A desaturase 1)
- Sdccag8 (serologically defined colon cancer antigen 8)
- Slc17a7 (solute carrier family 17 (sodium-dependent inorganic phosphate cotransporter), member 7)
- Slc24a1 (solute carrier family 24 (sodium/potassium/calcium exchanger), member 1)
- Slc38a8 (solute carrier family 38, member 8)
- Slc4a3 (solute carrier family 4 (anion exchanger), member 3)
- Slc4a7 (solute carrier family 4, sodium bicarbonate cotransporter, member 7)
- Slc6a6 (solute carrier family 6 (neurotransmitter transporter, taurine), member 6)
- Slitrk6 (SLIT and NTRK-like family, member 6)
- Stra6 (stimulated by retinoic acid gene 6)
- Taco1 (translational activator of mitochondrially encoded cytochrome c oxidase I)
- Tenm2 (teneurin transmembrane protein 2)
- Tmem218 (transmembrane protein 218)
- Trpm1 (transient receptor potential cation channel, subfamily M, member 1)
- Tyr (tyrosinase)
- Zscan10 (zinc finger and SCAN domain containing 10)
